Organism: Mus musculus
Source: miEAA, GO Annotations indirect mature

microRNAs (87):
- mmu-let-7b-5p
- mmu-miR-10a-5p
- mmu-miR-10b-5p
- mmu-miR-1192
- mmu-miR-1194
- mmu-miR-1195
- mmu-miR-1199-5p
- mmu-miR-124-5p
- mmu-miR-1264-3p
- mmu-miR-128-3p
- mmu-miR-129-5p
- mmu-miR-136-5p
- mmu-miR-142a-5p
- mmu-miR-149-5p
- mmu-miR-17-5p
- mmu-miR-181a-5p
- mmu-miR-185-5p
- mmu-miR-1954
- mmu-miR-1970
- mmu-miR-1b-5p
- mmu-miR-200a-3p
- mmu-miR-204-5p
- mmu-miR-211-5p
- mmu-miR-214-3p
- mmu-miR-223-3p
- mmu-miR-23a-3p
- mmu-miR-26a-5p
- mmu-miR-297a-5p
- mmu-miR-297b-3p
- mmu-miR-298-5p
- mmu-miR-3064-5p
- mmu-miR-3065-5p
- mmu-miR-3085-3p
- mmu-miR-3089-5p
- mmu-miR-30e-5p
- mmu-miR-326-3p
- mmu-miR-330-5p
- mmu-miR-335-3p
- mmu-miR-339-5p
- mmu-miR-340-5p
- mmu-miR-344d-3p
- mmu-miR-344e-3p
- mmu-miR-3473a
- mmu-miR-362-5p
- mmu-miR-369-3p
- mmu-miR-374b-5p
- mmu-miR-377-3p
- mmu-miR-410-3p
- mmu-miR-452-3p
- mmu-miR-466a-3p
- mmu-miR-466b-3p
- mmu-miR-466c-3p
- mmu-miR-466d-3p
- mmu-miR-466d-5p
- mmu-miR-466e-3p
- mmu-miR-466h-3p
- mmu-miR-466i-5p
- mmu-miR-466k
- mmu-miR-466l-5p
- mmu-miR-466m-3p
- mmu-miR-466o-3p
- mmu-miR-466p-3p
- mmu-miR-467g
- mmu-miR-491-5p
- mmu-miR-495-3p
- mmu-miR-5098
- mmu-miR-5101
- mmu-miR-5106
- mmu-miR-541-5p
- mmu-miR-543-3p
- mmu-miR-590-3p
- mmu-miR-599
- mmu-miR-665-3p
- mmu-miR-668-3p
- mmu-miR-669b-5p
- mmu-miR-694
- mmu-miR-706
- mmu-miR-709
- mmu-miR-742-3p
- mmu-miR-743a-3p
- mmu-miR-743b-3p
- mmu-miR-744-5p
- mmu-miR-758-3p
- mmu-miR-760-3p
- mmu-miR-762
- mmu-miR-7b-5p
- mmu-miR-882

microRNA set: retinal ganglion cell axon guidance (GO:0031290)
